Organism: Homo sapiens
Source: Enrichr library PFOCR Pathways 2023
Set type: genes read from a pathway figure of a published paper
Resource: https://pfocr.wikipathways.org/

Genes (10):
ACLY, ENO1, ENO1B, FBP1, IMPA1, MPC1, MPC2, NDE1, PCK1, TPI1

Gene set: PMC5922974 SF6 1
Study: PMC5922974
